Organism: Homo sapiens
Source: miEAA, miRTarBase mature

microRNAs (1):
- hsa-miR-335-5p

microRNA set: C9orf84
